Cervus nippon: curated Gene Ontology annotations
Source: UniProt-GOA
Evidence codes: ISS sequence or structural similarity

ERK1 and ERK2 cascade (biological process, GO:0070371)
- Q6RX23 (Fibroblast growth factor): involved in, ISS

G protein-coupled receptor signaling pathway (biological process, GO:0007186)
- CGA (Glycoprotein hormones alpha chain): involved in, ISS
- FSHB (Follitropin subunit beta): involved in, ISS

branching morphogenesis of an epithelial tube (biological process, GO:0048754)
- Q6RX23: involved in, ISS

cell adhesion (biological process, GO:0007155)
- BSPII (Integrin-binding sialoprotein): involved in, ISS

cellular response to cadmium ion (biological process, GO:0071276)
- SUMO1 (Small ubiquitin-related modifier 1): involved in, ISS

cellular response to growth factor stimulus (biological process, GO:0071363)
- BSPII: involved in, ISS

cellular response to heat (biological process, GO:0034605)
- SUMO1: involved in, ISS

extracellular matrix organization (biological process, GO:0030198)
- BSPII: involved in, ISS

negative regulation of action potential (biological process, GO:0045759)
- SUMO1: involved in, ISS

positive chemotaxis (biological process, GO:0050918)
- Q6RX23: involved in, ISS

positive regulation of ATP-dependent activity (biological process, GO:0032781)
- Q6RX23: involved in, ISS

positive regulation of DNA repair (biological process, GO:0045739)
- Q6RX23: involved in, ISS

positive regulation of G1/S transition of mitotic cell cycle (biological process, GO:1900087)
- Q6RX23: involved in, ISS

positive regulation of MAPK cascade (biological process, GO:0043410)
- Q6RX23: involved in, ISS

positive regulation of epithelial cell proliferation (biological process, GO:0050679)
- Q6RX23: involved in, ISS

positive regulation of keratinocyte migration (biological process, GO:0051549)
- Q6RX23: involved in, ISS

positive regulation of lymphocyte proliferation (biological process, GO:0050671)
- Q6RX23: involved in, ISS

positive regulation of steroid biosynthetic process (biological process, GO:0010893)
- CGA: involved in, ISS

protein sumoylation (biological process, GO:0016925)
- SUMO1: involved in, ISS

rRNA processing (biological process, GO:0006364)
- RPL27 (Large ribosomal subunit protein eL27): involved in, ISS

regulation of signaling receptor activity (biological process, GO:0010469)
- CGA: involved in, ISS

roof of mouth development (biological process, GO:0060021)
- SUMO1: involved in, ISS

thymus development (biological process, GO:0048538)
- Q6RX23: involved in, ISS

urothelial cell proliferation (biological process, GO:0050674)
- Q6RX23: involved in, ISS

wound healing (biological process, GO:0042060)
- Q6RX23: involved in, ISS

PML body (cellular component, GO:0016605)
- SUMO1: located in, ISS

cell surface (cellular component, GO:0009986)
- Q6RX23: located in, ISS; is active in, ISS

cytoplasm (cellular component, GO:0005737)
- SUMO1: located in, ISS
- SRY (Sex-determining region Y protein): located in, ISS
- RPL27: located in, ISS

cytoplasmic side of rough endoplasmic reticulum membrane (cellular component, GO:0098556)
- RPL27: located in, ISS

extracellular region (cellular component, GO:0005576)
- Q6RX23: located in, ISS
- CGA: located in, ISS
- BSPII: located in, ISS
- FSHB: located in, ISS

follicle-stimulating hormone complex (cellular component, GO:0016914)
- CGA: part of, ISS
- FSHB: part of, ISS

large ribosomal subunit (cellular component, GO:0015934)
- RPL27: part of, ISS

mitochondrial inner membrane (cellular component, GO:0005743)
- MT-CYB (Cytochrome b): located in, ISS

nuclear membrane (cellular component, GO:0031965)
- SUMO1: located in, ISS

nuclear speck (cellular component, GO:0016607)
- SUMO1: located in, ISS
- SRY: located in, ISS

nuclear stress granule (cellular component, GO:0097165)
- SUMO1: located in, ISS

nucleus (cellular component, GO:0005634)
- Q6RX23: located in, ISS
- SUMO1: located in, ISS
- SRY: located in, ISS

plasma membrane (cellular component, GO:0005886)
- Q6RX23: located in, ISS
- SUMO1: located in, ISS
- F8V2T3 (Tyrosine-protein kinase receptor): located in, ISS

rough endoplasmic reticulum (cellular component, GO:0005791)
- RPL27: located in, ISS

vesicle (cellular component, GO:0031982)
- BSPII: located in, ISS

chemoattractant activity (molecular function, GO:0042056)
- Q6RX23: enables, ISS

follicle-stimulating hormone activity (molecular function, GO:0016913)
- CGA: enables, ISS
- FSHB: enables, ISS

growth factor activity (molecular function, GO:0008083)
- Q6RX23: enables, ISS

insulin-like growth factor binding (molecular function, GO:0005520)
- F8V2T3: enables, ISS

potassium channel regulator activity (molecular function, GO:0015459)
- SUMO1: enables, ISS

ubiquitin protein ligase binding (molecular function, GO:0031625)
- SUMO1: enables, ISS
